microRNA set: extraction of mislocalized protein from ER membrane (GO:0140569)
Species: Homo sapiens
Database: miEAA, GO Annotations indirect mature

microRNAs (4):
hsa-miR-1-3p, hsa-miR-155-5p, hsa-miR-92a-3p, hsa-miR-92b-3p
